# SYTL3

Organism: Homo sapiens
Source: miEAA, miRTarBase mature

microRNAs (31):
- hsa-miR-149-3p
- hsa-miR-4768-3p
- hsa-miR-6883-5p
- hsa-miR-4731-5p
- hsa-miR-6799-5p
- hsa-miR-3689c
- hsa-miR-887-5p
- hsa-miR-4505
- hsa-miR-485-5p
- hsa-miR-6721-5p
- hsa-miR-302f
- hsa-miR-6780a-5p
- hsa-miR-4722-5p
- hsa-miR-6884-5p
- hsa-miR-3689a-3p
- hsa-miR-30c-2-3p
- hsa-miR-486-3p
- hsa-miR-30b-3p
- hsa-miR-4728-5p
- hsa-miR-6785-5p
- hsa-miR-7106-5p
- hsa-miR-5690
- hsa-miR-1273h-5p
- hsa-miR-3689b-3p
- hsa-miR-30c-1-3p
- hsa-miR-219b-3p
- hsa-miR-6788-5p
- hsa-miR-890
- hsa-miR-449c-3p
- hsa-miR-6779-5p
- hsa-miR-5787
